# GTP cyclohydrolase binding

Organism: Mus musculus
Source: Gene Ontology annotations
Aspect: molecular function
Evidence codes: ISO sequence orthology

Binding to a GTP cyclohydrolase.

Genes annotated directly (1):
- Gchfr (GTP cyclohydrolase I feedback regulator): enables, ISO

Identifier: GO:0044549
Parent terms: is a enzyme binding
